Gene list: regulation of chromosome separation
Species: Homo sapiens
Database: Harmonizome dataset GO Biological Process Annotations 2025
Link: http://amigo.geneontology.org/amigo/term/GO:1905818
Set type: biological process
Association: gene-biological process associations from curated gene annotations
Measurement: association by literature curation

Genes (12):
NCAPG2, NCAPH, SMC4, RAB33B, NCAPD2, NCAPH2, CSNK2A2, TPR, NUMA1, NCAPG, NCAPD3, PLSCR1
